Gene list: LINC02657
Species: Homo sapiens
Database: Enrichr library lncHUB lncRNA Co-Expression
Set type: genes whose expression correlates most with the named gene across public RNA-seq samples
Resource: https://amp.pharm.mssm.edu/lnchub/

Genes (100):
ITGB4, HOMER3, BMAL2, PEDS1, PPP4R1, COL7A1, GPR87, SPHK1, GPR68, AIM2, LYPD3, S100A2, S100A10, SACK1A, PKP3, KRT16, TYMP, BRMS1, S100A11, TM4SF19, RNASE7, HCAR2, LY6D, ULBP2, CDH3,
TM4SF19-DYNLT2B, MEAK7, GJB6, CYP27C1, KRT17, PLEKHN1, TUBA4A, GJB5, GSDMC, SMCO2, HES2, LGALS7, CLCA2, LAMC2, MICALL1, KRT6A, IL20RB, IER5, ARPC5L, GJB4, RHOD, NIPAL4, PLAU, FABP5, C11orf91,
LAMA3, TUBB6, JPT1, S100A16, MSANTD3, RPS6KA4, ANXA8, DUSP7, FSCN1, EFNB1, SERPINB5, GNA15, GJB3, HRAS, FOSL1, KLC3, HTR7, COL17A1, C10orf55, IPPK, LAD1, CLTB, TMEM40, HCAR3, CGAS,
GJB2, PPP1R13L, SNAI2, CLMB, ANXA2, NET1, SFN, IL1A, NECTIN1, LY6K, ANXA8L1, PERP, LAMB3, SOX15, IRF6, UCHL3, KCTD11, PLEK2, DCBLD1, ADGRF4, BNC1, KRT14, CDCP1, RIN1, LGALS7B
